Organism: Homo sapiens
Source: Enrichr library Rummagene signatures
Set type: gene sets mined from supplementary tables of open-access papers
Resource: https://rummagene.com/

Labelled down (76):
TAL1, CAPZA1, IL4, PRKCQ, B4GALT6, RIT2, KIR2DL5B, ATF7IP2, APOC2, KIR2DS2, DLEU7, MAOB, GIMAP1, CIITA, PTGIS, STK32B, KIR2DL3, KIR2DL1, FMN2, PALM2AKAP2, ARL11, KIR3DL1, KIR2DL2, ZSCAN4, KIR2DS1,
DNER, B3GAT2, IRF8, ADAMTSL1, KIR2DP1, ZFP41, SPAG11B, TSPAN32, NECAB2, ABL1, PPP1R12B, TM4SF19, FGF2, SMR3B, NPTX1, KIR2DS3, KIR2DL4, MUCL3, ADIPOQ, KIR3DL2, CD40, TMEM71, GABRA4, OR4C46, ARHGAP20,
KIR3DS1, MBD2, KIR2DS4, PHYHD1, RPS6KB1, SPAG11A, ST3GAL6, KLF17, SERPINB13, ADAMTS15, CNGB1, PDZK1IP1, GKN1, OR2W3, DKKL1, ADAMTS4, NEXN, CEP126, KIR2DS5, KIR3DP1, KIR3DL3, DSTYK, KIR2DL5A, GNRHR, MECOM,
TPD52L3

Gene set: PMC2496917-1471-2164-9-348-S1.xls-Common With At Least 2 siRNAs-DOWN-REGULATED
Study: PMC2496917
